Organism: Aspergillus nidulans FGSC A4
Source: Gene Ontology annotations
Aspect: molecular function
Evidence codes: IBA biological aspect of ancestor

Genes annotated directly (1):
- ANIA_02637 (endonuclease/exonuclease/phosphatase family protein): enables, IBA

GO term: 5'-tyrosyl-DNA phosphodiesterase activity
Catalysis of the hydrolysis of 5'-phosphotyrosyl groups formed as covalent intermediates (in DNA backbone breakage) between DNA topoisomerase II and DNA.
Identifier: GO:0070260
Parent terms: is a tyrosyl-DNA phosphodiesterase activity
